Organism: Gallus gallus
Source: Gene Ontology annotations
Aspect: biological process
Evidence codes: IEA electronic annotation

Genes annotated directly (3):
- COMMD1 (copper metabolism domain containing 1): involved in, IEA
- OSR1 (odd-skipped related transciption factor 1): involved in, IEA
- STK39 (serine/threonine kinase 39): involved in, IEA

Further genes annotated to more specific terms (1):
PCSK9

GO term: negative regulation of sodium ion transmembrane transport
Any process that stops, prevents or reduces the frequency, rate or extent of sodium ion transmembrane transport.
Identifier: GO:1902306
Synonyms: down regulation of sodium ion membrane transport; down regulation of sodium ion transmembrane transport; down-regulation of sodium ion membrane transport; down-regulation of sodium ion transmembrane transport; downregulation of sodium ion membrane transport; downregulation of sodium ion transmembrane transport
Parent terms: is a negative regulation of sodium ion transport; is a regulation of sodium ion transmembrane transport; is a negative regulation of cation transmembrane transport
Regulates: negatively regulates sodium ion transmembrane transport
Child terms with annotated genes: negative regulation of sodium ion import across plasma membrane (1)
